cycle 16 embryo
Drosophila melanogaster, FlyEnrichr library Anatomy GeneRIF Predicted zscore

Set type: genes predicted for the term from their co-expression with genes already linked to it

Genes (9):
Acf bam Bre1 CycE Marcal1 PolG1 polo prg Su(var)3-3
